Organism: Homo sapiens
Source: miEAA, miRPathDB GO Cellular component mature

microRNAs (21):
- hsa-let-7a-2-3p
- hsa-let-7g-3p
- hsa-miR-100-5p
- hsa-miR-1303
- hsa-miR-1322
- hsa-miR-148a-3p
- hsa-miR-149-5p
- hsa-miR-155-5p
- hsa-miR-192-5p
- hsa-miR-193b-3p
- hsa-miR-215-5p
- hsa-miR-320e
- hsa-miR-3613-3p
- hsa-miR-4798-5p
- hsa-miR-524-5p
- hsa-miR-548av-3p
- hsa-miR-5683
- hsa-miR-633
- hsa-miR-6514-3p
- hsa-miR-8088
- hsa-miR-885-5p

microRNA set: condensed chromosome
